# Epithelial cell, Pancreas, Pancreatic Ductal Adenocarcinoma

Organism: Mus musculus
Source: CellMarker 2.0
Tissue: Pancreas
Condition: Pancreatic Ductal Adenocarcinoma

Marker genes (3):
- Epcam (epithelial cell adhesion molecule): experiment (PMID 35347329)
- Mt1g: experiment (PMID 35347329)
- Fabp1 (fatty acid binding protein 1, liver): experiment (PMID 35347329)

Cell Ontology: CL:0000066
Papers: Integrative spatial analysis of cell morphologies and transcriptional states with MUSE. Nature biotechnology 2022 (PMID 35347329)
